Organism: Homo sapiens
Source: Harmonizome dataset GO Molecular Function Annotations 2023
Set type: molecular function
Association: gene-molecular function associations from curated gene annotations
Measurement: association by literature curation

Genes (9):
SLC12A3, SLC12A9, SLC12A8, SLC6A1, SLC12A4, SLC12A7, SLC12A2, SLC12A6, SLC12A5

Set: chloride:monoatomic cation symporter activity
Catalysis of the transfer of a solute or solutes from one side of a membrane to the other according to the reaction: cation(out) + Cl-(out) = cation(in) + Cl-(in). (Gene Ontology, GO_0015377)
Link: http://amigo.geneontology.org/amigo/term/GO:0015377
